# TANSHINONE IIA

Organism: Homo sapiens
Source: Harmonizome dataset DGIdb Drug Targets 2026
Set type: drug
Association: protein-drug associations by data aggregation and curation
Measurement: association by data aggregation

Genes (13):
- APAF1 (apoptotic peptidase activating factor 1)
- KAT2A (lysine acetyltransferase 2A)
- POLH (DNA polymerase eta)
- POLB (DNA polymerase beta)
- HPGD (15-hydroxyprostaglandin dehydrogenase)
- BAZ2B (bromodomain adjacent to zinc finger domain 2B)
- ALDH1A1 (aldehyde dehydrogenase 1 family member A1)
- HSD17B10 (hydroxysteroid 17-beta dehydrogenase 10)
- AR (androgen receptor)
- KDM4A (lysine demethylase 4A)
- MAPT (microtubule associated protein tau)
- VDR (vitamin D receptor)
- EHMT2 (euchromatic histone lysine methyltransferase 2)

Link: https://dgidb.org/results?searchType=drug&searchTerms=TANSHINONE IIA
